growth involved in heart morphogenesis (GO:0003241)
Homo sapiens, miEAA, GO Annotations indirect mature

microRNAs (44):
- hsa-miR-5196-3p
- hsa-miR-5695
- hsa-miR-4755-5p
- hsa-miR-34c-5p
- hsa-miR-5006-3p
- hsa-miR-101-3p
- hsa-miR-10b-5p
- hsa-miR-515-5p
- hsa-miR-1277-3p
- hsa-miR-335-3p
- hsa-miR-24-3p
- hsa-miR-23b-3p
- hsa-miR-935
- hsa-miR-623
- hsa-miR-129-5p
- hsa-miR-200b-3p
- hsa-miR-326
- hsa-miR-27b-3p
- hsa-miR-6761-3p
- hsa-miR-30d-5p
- hsa-miR-211-5p
- hsa-miR-34b-3p
- hsa-miR-30a-3p
- hsa-miR-519e-5p
- hsa-miR-519d-5p
- hsa-miR-296-5p
- hsa-miR-139-5p
- hsa-miR-30b-5p
- hsa-miR-200c-3p
- hsa-miR-204-5p
- hsa-miR-449a
- hsa-miR-181a-5p
- hsa-miR-9-5p
- hsa-miR-30e-5p
- hsa-miR-146a-5p
- hsa-miR-627-3p
- hsa-miR-410-3p
- hsa-miR-4793-5p
- hsa-miR-144-3p
- hsa-miR-363-3p
- hsa-miR-30a-5p
- hsa-miR-34a-5p
- hsa-miR-30c-5p
- hsa-miR-5088-3p
